# SLC50A1

Organism: Homo sapiens
Source: miEAA, NPInter precursor

microRNAs (2):
- hsa-mir-216b
- hsa-mir-32
